glutathione hydrolase activity (GO:0036374)
Mus musculus, miEAA, GO Annotations indirect mature

microRNAs (1):
mmu-miR-9-5p
